Vitamin D3
Homo sapiens, miEAA, SM2miR mature

microRNAs (28):
- hsa-let-7a-5p
- hsa-let-7d-5p
- hsa-let-7f-5p
- hsa-miR-106b-5p
- hsa-miR-133b
- hsa-miR-146a-5p
- hsa-miR-151a-3p
- hsa-miR-151a-5p
- hsa-miR-15b-5p
- hsa-miR-191-5p
- hsa-miR-19a-3p
- hsa-miR-203a-3p
- hsa-miR-22-3p
- hsa-miR-221-3p
- hsa-miR-26a-5p
- hsa-miR-28-5p
- hsa-miR-323a-5p
- hsa-miR-331-3p
- hsa-miR-338-3p
- hsa-miR-339-5p
- hsa-miR-374b-5p
- hsa-miR-424-5p
- hsa-miR-532-3p
- hsa-miR-543
- hsa-miR-548b-3p
- hsa-miR-660-5p
- hsa-miR-766-3p
- hsa-miR-99b-5p
